Organism: Homo sapiens
Source: DisGeNET, all sources
Class: Disease or Syndrome

Score 0.1 to 0.3 (20):
ACTA1 MYH7 NEB PLP1 SGCD TPM2 TPM3 SCO2 KLHL41 PNPLA6 LEMD3 GMPPB YARS2 ACTL6B DARS2 PNPLA2 SCYL1 PUS1 MYPN KBTBD13

Score below 0.1, mostly text-mined (1):
- DUX4 (double homeobox 4)

Disease: Generalized limb muscle atrophy
UMLS: C1838114
